phosphatidylcholine lysophospholipase A1 activity
Aspergillus nidulans FGSC A4, Gene Ontology annotations

Catalysis of the reaction: a 1-acyl-sn-glycero-3-phosphocholine + H2O = a fatty acid + H+ + sn-glycerol 3-phosphocholine.

Identifier: GO:0004622
Synonyms: phosphatidylcholine lysophospholipase A1-type activity
Parent terms: is a lysophospholipase A1 activity
Aspect: molecular function
Evidence codes: IBA biological aspect of ancestor; IEA electronic annotation

Genes annotated directly (5):
- ANIA_01675 (lysophospholipase family protein): enables, IEA
- ANIA_06211 (protein plaA): enables, IEA
- ANIA_07792 (uncharacterized protein): enables, IEA
- nte1 (lysophospholipase): enables, IBA; IEA
- ANIA_03084 (lipase ROG1 family protein): enables, IBA
